Organism: Mus musculus
Source: miEAA, GO Annotations indirect mature

microRNAs (30):
mmu-let-7b-5p mmu-miR-129-1-3p mmu-miR-129-2-3p mmu-miR-129-5p mmu-miR-150-5p mmu-miR-185-5p mmu-miR-1896 mmu-miR-1897-5p mmu-miR-1971 mmu-miR-1981-5p mmu-miR-199a-3p mmu-miR-200a-3p mmu-miR-203-5p mmu-miR-26a-5p mmu-miR-3064-5p mmu-miR-3074-2-3p mmu-miR-3083-5p mmu-miR-3085-3p mmu-miR-3094-5p mmu-miR-3110-5p mmu-miR-324-3p mmu-miR-340-5p mmu-miR-3473b mmu-miR-434-3p mmu-miR-5125
mmu-miR-5127 mmu-miR-680 mmu-miR-690 mmu-miR-876-5p mmu-miR-9-5p

microRNA set: regulation of calcium ion import (GO:0090279)
